# sensory processing (GO:0050893)

Organism: Caenorhabditis elegans
Source: WormEnrichr library GO Biological Process GeneRIF Predicted zscore
Set type: genes predicted for the term from their co-expression with genes already linked to it

Genes (200):
nssp-38, madd-4, gcy-18, Y41C4A.17, R02D5.6, shk-1, gpr-158, acr-14, F28E10.1, unc-46, twk-3, Y119C1B.3, F56F10.2, nssp-56, K02F2.5, lron-5, K04E7.1, unc-30, ZK54.3, rgs-3, C33A12.4, tig-2, calf-1, sre-23, unc-24,
unc-86, R11D1.7, flp-27, Y6B3B.7, ins-30, unc-14, mec-17, nssp-30, tpan-1, nhr-158, sto-2, flp-1, srd-32, cha-1, mps-1, Y73F8A.5, ugt-56, acr-12, hot-5, T28D6.5, flp-15, sol-1, gbb-2, nssp-76, srx-84,
F46B6.2, twk-43, del-1, C34B4.3, nssp-6, lgc-36, unc-25, T09B9.3, oig-5, lgc-4, ric-19, droe-4, flp-5, apt-9, Y47D3A.34, snet-1, C23G10.10, nssp-52, R13H7.2, rbf-1, F21C10.6, nlp-71, osm-5, pghm-1, nssp-58,
capa-1, frpr-2, ins-3, lgc-38, F09E10.7, nlp-50, nlp-99, ttr-39, C02B8.3, Y106G6G.2, xbx-9, bbs-8, mec-3, mcp-1, cah-2, ser-2, nlp-64, flp-9, nlp-21, flp-12, npr-16, T10G3.8, snt-4, frpr-6, F26E4.3,
twk-17, lgc-58, H10D18.1, F32B4.5, mec-10, pyt-1, mec-18, ZC132.3, nlp-91, kvs-2, srsy-2, lntl-1, T06E4.7, nssp-24, srh-29, C01C4.2, Y102A11A.9, ast-1, ins-22, R05G9.5, F02C12.2, F44G4.7, nlp-57, flp-19, wdr-54,
F21C10.3, srd-28, H23L24.1, acy-2, sbt-1, E04F6.10, inpp-1, acr-2, tbc-18, clh-2, glc-3, sra-12, kcnl-3, npr-2, unc-4, pgal-1, tag-180, npr-18, znf-474, dyf-1, mtd-1, tyra-3, ZC443.4, nlp-17, F07H5.3,
npr-29, B0222.1, Y9C2UA.1, ins-24, nssp-86, lim-4, srw-10, dhhc-11, F54G2.1, cka-2, xbx-3, exp-2, glr-5, nrx-1, F09F9.5, ilys-4, kcnl-1, cmk-1, dyf-13, sphr-1, ZK470.1, mec-9, snn-1, abts-3, F09G8.5,
lge-1, lron-6, ceh-31, mec-7, ZC132.11, oig-8, ZK813.5, T09A5.14, T06G6.3, tsp-7, F43C9.2, pdf-1, lgc-57, glr-1, K09E4.4, mfsd-6, W02C12.2, F10E7.9, tmem-132, zig-2, lgc-12, T27A10.2, cpna-5, C15C7.4, gar-2
